Organism: Homo sapiens
Source: Enrichr library Rummagene signatures
Set type: gene sets mined from supplementary tables of open-access papers
Resource: https://rummagene.com/

Labelled down (19):
COL1A2, KDR, PRMT1, SRSF2, FSCN1, SLC4A2, ANGPTL6, CDH11, ADAMTS20, MAPK9, CHD3, PLOD2, FBN2, CCNB1, SERPING1, EIF4G2, CXCL12, SMARCA5, CLTC

Gene list: PMC3102668-pone.0019774.s020.xls-LR2 Vs LR1-down Regulation-Pig Gene Symbol
Study: PMC3102668
